Pathway: mycophenolic acid pharmacokinetics pathway
Species: Rattus norvegicus
Database: Rat Genome Database Pathway Ontology annotations
Description: The pathway of processing - absorption, distribution, metabolism or elimination - of mycophenolic acid. Genetic variations can result in changes in the availability of the drug.
Identifier: PW:0002508
Parent terms: is a mycophenolic acid drug pathway
Evidence codes: ISO sequence orthology

Genes annotated directly: ISO from SMPDB (14):
Abcb1a, Abcc2, Abcg2, Ces1d, Ces2h, Cyp2c79, Cyp3a2, Cyp3a9, Impdh1, Impdh2, Slco1b2, Ugt1a8, Ugt1a9, Ugt2b7
